Transcription factor: ZSCAN29 (zinc finger and SCAN domain containing 29)
Species: Homo sapiens
Database: ChEA3 tissue library, adipose
Content: genes co-expressed with the factor in samples of this tissue

Co-expressed genes (300):
TMEM213 LA16C-431H6.6 ZNF641 SLC24A1 NOM1 RP11-315D16.2 MTATP6P2 TUBD1 ZNF510 LNX2 CABP4 GDPD1 SRBD1 PPP1R26P4 AC004158.1 RP11-325P15.1 MRPS21P1 XK UBQLNL HPSE RP11-424C20.2 AC006116.27 THAP12P2 PARD6G ABCA13
DCDC2 PIGM OAZ3 FSD1 ZSCAN2 FAM86C2P CTD-2265D6.2 STAG3L2 LYSMD3 RP5-877J2.1 VSIG2 DUSP11 UBIAD1 SLC67A1-AS NRF1 PCDHGB2 FBXW11 METTL6 STUM CH17-64J14.4 CTC-281F24.3 DHODH SNAI3 DELEC1 RP11-449H3.3
XKR8 WDR76 TIGD2 GOLGA2P5 SLC38A6 CCDC127 NAA80 RCHY1 FOXF2 CRPPA MRPL48 ARHGAP10 CSTF1 PEX13 ZKSCAN1 ATF1 MTERF4 COG2 CTD-3088G3.8 HRK PDGFC KIF2A PLEKHG1 ZNF43 POGLUT1
PATZ1 DNAL4 ZNF528 KDM4A CEP85L PIGA DOK5 AKAP19 RP11-488C13.1 TSTD2 CEP104 BACH2 GTF2IRD2 HDAC4 FAUP1 RBM33 PLPPR2 ZFP91-CNTF NXPE3 TNNT1 RP11-705C15.2 MRE11 TSHZ1 NPTXR DOP1A
B3GNT2 NFE2L3 LAGE3 ERBIN MIDEAS ABHD5 NOL9 INAFM1 TBC1D22A H2BC26 NKAP CASK STRN CARD19 METTL8 SCAF8 ZCCHC2 TMEM154 SIK3 IPO8 GPBAR1 DHX33 NCF1 ARFIP1 PXK
ACOT11 ZNF778 HEXIM1 ITGA8 NCBP1 SETP5 HIPK1 TJAP1 GALNS CUL9 CNOT1 SLC12A6 SPTLC3 MARK3 UBE4B WDR48 ZFYVE16 REC8 MFN1 PPIP5K1 STOX2 NSMAF FAM177A1 NPHP3 XPO6
RNF6 C2CD5 COQ4 SIRT1 ASAP2 NOP10 GTF3C2 RB1 MMRN1 CH17-385C13.2 WDR33 VENTX SNX29 RCCD1 CMTM6 EXOC1 THAP3 SCYL2 WASHC5 RAB11A GDF7 SLC35E1 CD302 GPD2 HIVEP2
PARP4 RPRD2 H3C15 H3C14 APC H2BC6 LARP4 RNF123 Z97634.3 PARP12 ACADL GGH BIN2 C1QTNF7 PJA2 UBXN7 ARID2 ADHFE1 FLCN TBX15 FGFR1OP2 SCLY NFAT5 SLC11A1 WDR18
AKAP11 ACHE ZNF322 ZNF428 UPF2 COQ10B IQGAP2 AMFR ATP6V1B2 USP24 NECAB1 ETV6 CBLB NSD2 ALDH7A1 MXI1 RNF149 WDR82 TRIM13 BCKDHA CAPRIN2 MCMBP MAF SWAP70 LDB1
HELZ RUFY3 SNCA SYT17 NYNRIN STK4 STMP1 DIP2C ZC3H12A DNAH1 MON2 UBE2K ZNF277 BRD3 XAB2 THRAP3 SLC8B1 TMED4 FAM228B TMEM212 FCGR3B VGLL4 ZC3HAV1 RHOG UBXN11
FEM1A FCGR2B GBA2 SNX2 SLC43A2 SEMA3F SECISBP2L ANKHD1 USP33 METTL17 BTD SENP5 PREX1 ADAMTS5 STAMBPL1 DAPK2 MAX DNAJC15 METTL2B RAB21 ZFHX3 CRYBG1 ADAP2 ALPL MICAL1
PCNX3 DENND4B EGFLAM UBE3C HOOK3 JMJD1C RAB29 LLPH AIG1 MORC4 ZNF75A NLRC5 NDUFV3 AFF1 IQGAP1 ZNF225 ZNF587 ATP9B H2AC19 DENND10 SLC25A36 KPNA5 LMOD3 PBX1 HERC2
